negative regulation of oocyte development (GO:0060283)
Homo sapiens, miEAA, GO Annotations indirect mature

microRNAs (94):
- hsa-let-7e-5p
- hsa-let-7i-5p
- hsa-miR-1-3p
- hsa-miR-10a-3p
- hsa-miR-1273h-5p
- hsa-miR-1277-5p
- hsa-miR-128-3p
- hsa-miR-129-5p
- hsa-miR-1305
- hsa-miR-130b-3p
- hsa-miR-130b-5p
- hsa-miR-133a-3p
- hsa-miR-149-3p
- hsa-miR-18b-5p
- hsa-miR-190a-3p
- hsa-miR-190a-5p
- hsa-miR-190b-5p
- hsa-miR-199a-3p
- hsa-miR-211-3p
- hsa-miR-214-5p
- hsa-miR-223-5p
- hsa-miR-24-3p
- hsa-miR-26a-5p
- hsa-miR-26b-5p
- hsa-miR-27a-3p
- hsa-miR-28-5p
- hsa-miR-297
- hsa-miR-299-3p
- hsa-miR-29a-3p
- hsa-miR-302a-5p
- hsa-miR-3065-5p
- hsa-miR-30b-3p
- hsa-miR-30c-1-3p
- hsa-miR-30c-2-3p
- hsa-miR-3122
- hsa-miR-3197
- hsa-miR-3689a-3p
- hsa-miR-3689b-3p
- hsa-miR-3689c
- hsa-miR-3689d
- hsa-miR-377-5p
- hsa-miR-3913-5p
- hsa-miR-3929
- hsa-miR-421
- hsa-miR-4273
- hsa-miR-4284
- hsa-miR-4478
- hsa-miR-450a-1-3p
- hsa-miR-455-3p
- hsa-miR-4649-3p
- hsa-miR-4662a-3p
- hsa-miR-4711-3p
- hsa-miR-4728-5p
- hsa-miR-4753-3p
- hsa-miR-483-3p
- hsa-miR-485-5p
- hsa-miR-5011-5p
- hsa-miR-505-3p
- hsa-miR-539-5p
- hsa-miR-567
- hsa-miR-574-5p
- hsa-miR-576-5p
- hsa-miR-603
- hsa-miR-6086
- hsa-miR-6134
- hsa-miR-6499-3p
- hsa-miR-6513-5p
- hsa-miR-6514-3p
- hsa-miR-6516-5p
- hsa-miR-665
- hsa-miR-6739-3p
- hsa-miR-6765-5p
- hsa-miR-6771-3p
- hsa-miR-6779-5p
- hsa-miR-6780a-5p
- hsa-miR-6785-5p
- hsa-miR-6788-5p
- hsa-miR-6799-5p
- hsa-miR-6811-3p
- hsa-miR-6840-3p
- hsa-miR-6847-3p
- hsa-miR-6851-5p
- hsa-miR-6867-5p
- hsa-miR-6880-5p
- hsa-miR-6883-5p
- hsa-miR-6884-5p
- hsa-miR-7106-5p
- hsa-miR-7156-5p
- hsa-miR-7159-5p
- hsa-miR-7160-5p
- hsa-miR-7847-3p
- hsa-miR-7977
- hsa-miR-887-5p
- hsa-miR-98-5p
